short-chain 2-methyl fatty acyl-CoA dehydrogenase activity
Xenopus tropicalis, Gene Ontology annotations

Catalysis of the reaction: Catalysis of the reaction: a short-chain 2-methyl fatty acyl-CoA + H+ + oxidized [electron-transfer flavoprotein] = a short-chain (2E)-2-methyl-2-enoyl-CoA + reduced [electron-transfer flavoprotein].

Identifier: GO:0003853
Parent terms: is a short-chain fatty acyl-CoA dehydrogenase activity
Aspect: molecular function
Evidence codes: IEA electronic annotation

Genes annotated directly (2):
- acad8 (acyl-CoA dehydrogenase family member 8): enables, IEA
- acadsb (acyl-CoA dehydrogenase short/branched chain): enables, IEA
